Pathway: tetrapyrrole biosynthesis
Species: Homo sapiens
Database: HumanCyc, ConsensusPathDB

Genes (5):
- ALAS2 (5'-aminolevulinate synthase 2)
- ALAD (aminolevulinate dehydratase)
- HMBS (hydroxymethylbilane synthase)
- ALAS1 (5'-aminolevulinate synthase 1)
- UROS (uroporphyrinogen III synthase)
